# gill raker

Organism: Danio rerio
Source: ZFIN single-gene phenotypes, by affected structure or process
Aspect: zebrafish anatomy

Dermal bone that is a small anterior projection present on all of pharyngeal arches 3-7.  They support the gills.  The rakers have epithelial denticles and both their gross and fine structure serves to retain food particles in the mouth.

Genes whose perturbation gives this phenotype (2):
- eda (ectodysplasin A): (decreased size) eda<dt1261/+> (TL) ZDB-PUB-081008-12; (aplastic) eda<dt1261/dt1261> (TL) ZDB-PUB-081008-12
- edar (ectodysplasin A receptor): (aplastic) edar<t0621/t0621> (TL) ZDB-PUB-081008-12; (aplastic) edar<dt1248/dt1248> (TL) ZDB-PUB-081008-12; (decreased size) edar<dt1248/+> (TL) ZDB-PUB-081008-12; 2 more

Identifier: ZFA:0000356
Synonyms: gill rakers
Parent terms: is a dermal bone; part of pharyngeal arch 3-7 skeleton
